Organism: Xenopus tropicalis
Source: Alliance of Genome Resources disease annotations
Evidence codes: IEA electronic annotation

Associated genes (1):
- dnah10 (dynein axonemal heavy chain 10): implicated via orthology, IEA based on DNAH10 (Hsa), Dnah10 (Mmu)

Disease: spermatogenic failure 56
A spermatogenic failure characterized by male infertility due to multiple morphologic abnormalities of the flagella with severely reduced sperm motility that has material basis in homozygous or compound heterozygous mutation in the DNAH10 gene on chromosome 12q24.31.
Identifier: DOID:0112336
Synonyms: DNAH10-RELATED CONDITION; SPGF56
Parent terms: is a autosomal recessive disease; is a spermatogenic failure
